Compounds and their targets, Probes & Drugs
Organism: Homo sapiens

STREPTOL: AMY2 (inhibitor)
Eact: ANO1 (activator)
PAM_16A: ANO1 (activator; biochemical pActivity 8.44; cellular pActivity 7.7)
Ani 9: ANO1 (biochemical pActivity 7.01; cellular pActivity 7.06)
TANNIC ACID: ANO1 (blocker)
ANO1-IN-1: ANO1 (cellular pActivity 5.51); ANO2 (cellular pActivity 4.81)
SITS: ANO1 (inhibitor)
DCDPC: ANO1 (inhibitor)
CaCCinh-A01: ANO1 (inhibitor; biochemical pActivity 5.68; cellular pActivity 5.68)
Ani9: ANO1 (inhibitor; biochemical pActivity 6.97)
MONNA: ANO2 (cellular pActivity 4.89); ANO1 (inhibitor; biochemical pActivity 7.1; cellular pActivity 6.45)
DFBTA: ANO2 (cellular pActivity 5.06); ANO1 (cellular pActivity 7.62)
ANO1-IN-4: ANO2 (cellular pActivity 6.4); ANO1 (inhibitor; biochemical pActivity 7.52; cellular pActivity 7.3)
PD129933: ANPEP (biochemical pActivity 4.26)
Aminopeptidase N Inhibitor: ANPEP (biochemical pActivity 4.6)
EC33: ANPEP (biochemical pActivity 4.6); ENPEP (biochemical pActivity 6.15)
PD180406: ANPEP (biochemical pActivity 4.73)
ixazomib: ANPEP (biochemical pActivity 4.74)
PD180410: ANPEP (biochemical pActivity 4.74)
PD180408: ANPEP (biochemical pActivity 4.76)
PD179452: ANPEP (biochemical pActivity 4.82)
PD187199: ANPEP (biochemical pActivity 4.96)
Butylboronicacid: ANPEP (biochemical pActivity 5.0)
PD179457: ANPEP (biochemical pActivity 5.25)
PD179329: ANPEP (biochemical pActivity 5.32)
PD187164: ANPEP (biochemical pActivity 5.44); M1AAP (biochemical pActivity 7.24)
PD187395: ANPEP (biochemical pActivity 5.46)
PD187181: ANPEP (biochemical pActivity 6.01); M1AAP (biochemical pActivity 6.05)
PD187180: ANPEP (biochemical pActivity 6.23); M1AAP (biochemical pActivity 6.3)
PD128816: ANPEP (biochemical pActivity 6.92); NPEPPS (cellular pActivity 5.11)
(S)-2-Amino-3-phenyl-propane-1-thiol: ANPEP (biochemical pActivity 7.52)
(S)-2-Amino-propane-1-thiol: ANPEP (biochemical pActivity 7.55)
(S)-2-Amino-4-phenyl-butane-1-thiol: ANPEP (biochemical pActivity 7.57)
(S)-2-Amino-2-phenyl-ethanethiol: ANPEP (biochemical pActivity 7.6)
PD178382: ANPEP (biochemical pActivity 7.96)
(S)-2-Amino-4-methyl-pentane-1-thiol: ANPEP (biochemical pActivity 8.1); ERAP1 (cellular pActivity 6.96); ERAP2 (cellular pActivity 6.21)
PD004795: ANPEP (biochemical pActivity 8.66)
TC11: ANPEP (cellular pActivity 4.78)
CHEMBL1275682: ANPEP (cellular pActivity 6.08); LNPEP (cellular pActivity 7.21)
inhibitor 19: ANPEP (cellular pActivity 6.62); LNPEP (inhibitor; biochemical pActivity 8.74; cellular pActivity 8.74)
